Organism: Canis lupus familiaris
Source: Gene Ontology annotations
Aspect: biological process
Further genes annotated only to more specific terms: 467
Evidence codes: IEA electronic annotation

Genes annotated directly: involved in, IEA (5):
GFPT1, GFPT2, ST6GALNAC1, ST6GALNAC2, UCKL1

GO term: carbohydrate derivative biosynthetic process
The chemical reactions and pathways resulting in the formation of carbohydrate derivative.
Identifier: GO:1901137
Synonyms: carbohydrate derivative anabolism; carbohydrate derivative biosynthesis; carbohydrate derivative formation; carbohydrate derivative synthesis
Parent terms: is a biosynthetic process; is a carbohydrate derivative metabolic process
Child terms with annotated genes: aminoglycan biosynthetic process (23); dolichol-linked oligosaccharide biosynthetic process (17); glycoprotein biosynthetic process (221); nucleotide-sugar biosynthetic process (24); glycolipid biosynthetic process (60); glyceraldehyde-3-phosphate biosynthetic process (4); glycerol-3-phosphate biosynthetic process (4); amino sugar biosynthetic process (12); deoxyribose phosphate biosynthetic process (14); ribose phosphate biosynthetic process (157); Lewis x epitope biosynthetic process (1); D-xylulose 5-phosphate biosynthetic process (1); glycosyl compound biosynthetic process (12)
